Gene list: PMC3806867-pone.0077232.s004.xlsx-VENNTURE Gene List DOWN-23
Species: Homo sapiens
Database: Enrichr library Rummagene signatures
Study: PMC3806867
Set type: gene sets mined from supplementary tables of open-access papers
Resource: https://rummagene.com/

Labelled down (14):
ATP5MC1, CDCA3, MRPL21, MRPS2, NME1, NMU, PIMREG, RBM14, RBM14-RBM4, SAPCD2, SARS2, TOMM5, TYRO3, UBE2C
